Organism: Homo sapiens
Source: ChEA3 tissue library, circulatory
Content: genes co-expressed with the factor in samples of this tissue

Co-expressed genes (300):
SNX33, FBN1, KIRREL1, ATRN, PKD1, HEG1, AGAP1, PCDHGB5, HHIPL1, LAMC1, LRP1, THBS2, ZHX3, GLG1, B3GNT9, LMO7, MRC2, DENND5A, FAT1, COL1A2, USP32, FKBP10, FAM168A, EMILIN1, ARHGEF40,
GPR176, LGALS3BP, OSMR, SOCS7, TEAD1, COL6A2, EVC, EHD3, PCYOX1, EXT1, IRS1, PLXNB2, CUX1, YAP1, C6orf89, SLC2A10, HEPH, NOTCH3, BACE1, COL6A3, PPFIA4, ATP8B2, HDLBP, MAP1A, GALNT5,
DDR2, PKD2, ATP10D, DLG5, ADAMTS2, FKBP9, SERPINH1, ARHGEF25, RPSAP41, ACOX2, NFIX, UST, SOCS5, EDIL3, LAMB2, FN1, SV2A, LOXL3, GBF1, NID2, HEATR5A, IGF2R, CTIF, C3orf18, KANK2,
RECK, ZNF132, MICAL2, TRAK2, SMARCA1, CLMP, ADCY6, CA12, PSD3, COL6A1, SMIM10L2B, SPATA31F1, PCDHGA4, CNTNAP1, OBSL1, MBOAT2, MXRA8, RTL6, RGP1, HMCN1, SLC12A4, HLCS, ZBTB47, MEIS3P1, ALDH1L2,
PAM, NPR2, PARVA, COL5A2, FAM20C, CCDC80, EPG5, CHPF, ZNF275, ITGBL1, PTGIS, USP40, PLPP7, ALDOC, SPEG, GLIS3, MEIS3, ACO1, ANO3, PTPN13, PCDHGA2, LOXL1, CACNA1H, TNS3, FZD2,
EXT2, LRP4, PACS1, CACNA2D1, GATA6, SNX19, VASN, MPRIP, PTPRS, PRKCA, CD99L2, AFAP1, DIP2C, TBC1D20, DBH, PCDHGC3, GGT7, CHST3, IFNWP19, SEMA5A, ADAMTS1, PLXNA1, CCDC136, TPCN1, RARG,
VSIG8, STXBP5, RBFOX2, STAC, CERCAM, ADAMTS15, RAD23B, SEZ6L2, PCDHGA12, DENND2B, DZIP1, PCDHGA7, TRIM32, ITGB5, C14orf132, FSTL1, PRRX1, MACROH2A2, SFRP1, DSTYK, ZCCHC24, BBS9, ABL1, TPBG, TEAD3,
PRKD1, MYO1B, APPL2, LARP6, ADD3, PREPL, ARNT2, NAV1, MXRA7, CPS1, TBL2, SEC24D, CUL7, SIPA1L1, TMTC2, UBFD1, CDH11, AKT2, ALAD, EFEMP2, SIDT2, SEMA3C, NOTCH2, PPP1R3C, FAM20B,
COXFA4L2, VWA8, EIF4G3, CCDC89, VPS39, ADAMTS12, FBXW8, ALDH3B1, GALNT2, SSH1, RP11-822E23.6, PDGFRB, CRTAP, PDGFRA, CREB3L1, GLI2, GATA4, EGFR, BCL9L, PKDCC, TMEM131, IGFBP6, CNTN3, TRAM2, ASB1,
NFASC, TGFBI, ZFHX4, SCARF2, FRMPD4, TLN2, GSE1, SHC3, COL1A1, SLC1A1, BRSK1, STRADB, ADCY7, C1RL, NXPH4, CCDC8, C1orf198, COL16A1, SETD7, NACC2, NEK7, PPIEL, WIPI1, NUDT12, GPR107,
ACVR1, ANKIB1, ENDOD1, IGSF8, TUSC3, ARHGEF10L, PCDHGB4, TEF, LINC02693, ADGRB2, ARNT, ATP2B4, RP11-48O20.5, ECM1, MSC, CALU, STC2, ALDH18A1, CSPG4, UBE4B, SYNC, EIF3EP1, C1QTNF1, BEND3P1, PCDHGB1,
RFTN1, RP11-266L9.6, PIP4K2B, RUSF1, COL3A1, EIF2AK4, IL1R1, CEMIP, PRKG1, AC007389.1, C2orf72, P2RX6, GDF5, DIPK1A, FERMT2, CNOT12, BMP1, FZD7, CORO2B, SYDE1, MAGED4B, DOK4, DEPTOR, AMOTL1, TSHZ3

Transcription factor: ARHGAP35 (Rho GTPase activating protein 35)
